Mitochondrial protein import
Homo sapiens, miEAA, miRPathDB Reactome mature

microRNAs (7):
hsa-miR-324-5p, hsa-miR-3938, hsa-miR-4513, hsa-miR-652-3p, hsa-miR-668-3p, hsa-miR-6855-3p, hsa-miR-8056
